# hair bulb

Organism: Mus musculus
Source: Alliance of Genome Resources curated wild-type expression
Aspect: anatomical structure

Genes expressed here (35):
- Pygo2 (pygopus 2): (TS28, RNA in situ) PMID:15234002
- Runx2 (runt related transcription factor 2): (TS26, knock-in reporter) PMID:18262513
- Msi1 (musashi RNA-binding protein 1): (TS28, immunohistochemistry) PMID:16400011; (TS26, immunohistochemistry) PMID:16400011
- Myc (Myc proto-oncogene, bHLH transcription factor): (TS28, immunohistochemistry) PMID:21621827
- Pcdh1 (protocadherin 1): (TS28, RNA in situ) PMID:18729229
- Edar (ectodysplasin-A receptor): (TS25, RNA in situ) PMID:11973284; (TS28, RT-PCR) PMID:18561327; 1 more
- Ptma (prothymosin alpha): (TS26, RNA in situ) PMID:8866647
- Rhou (ras homolog family member U): (TS24, immunohistochemistry) PMID:31556874
- Wls (wntless WNT ligand secretion mediator): (TS28, immunohistochemistry) PMID:23029304
- Limk2 (LIM domain kinase 2): (TS28, immunohistochemistry) PMID:16399995
- Gja1 (gap junction protein, alpha 1): (TS24, immunohistochemistry) PMID:9415427
- Trp53 (transformation related protein 53): (TS24, RNA in situ) PMID:1821855; (TS26, RNA in situ) PMID:1821855
- Krt5 (keratin 5): (TS24, immunohistochemistry) PMID:31556874
- Hr (Hr, lysine demethylase and nuclear receptor corepressor): (TS26, RNA in situ) PMID:10536052
- Bcl11a (BCL11 transcription factor A): (TS24, immunohistochemistry) PMID:29044125
- Lmo4 (LIM domain only 4): (TS28, knock-in reporter) PMID:15805422; (TS28, immunohistochemistry) PMID:15805422
- Dlx3 (distal-less homeobox 3): (TS27, RNA in situ) PMID:8991098
- Stx19 (syntaxin 19): (TS27, RNA in situ) PMID:16420529
- Barx2 (BarH-like homeobox 2): (TS28, RNA in situ) PMID:15728386
- Maged1 (MAGE family member D1): (TS28, RNA in situ) PMID:18772898
- Mycn (Mycn proto-oncogene, bHLH transcription factor): (TS26, RNA in situ) PMID:2031852
- Bnc2 (basonuclin zinc finger protein 2): (TS28, knock-in reporter) PMID:26923665
- Krt15 (keratin 15): (TS28, immunohistochemistry) PMID:21373883
- Corin (corin, serine peptidase): (TS25, RNA in situ) PMID:18057101; (TS28, immunohistochemistry) PMID:18057101; 3 more
- Tsku (tsukushi, small leucine rich proteoglycan): (TS28, knock-in reporter) PMID:22995554; (TS28, RNA in situ) PMID:22995554; 1 more
- Vangl1 (VANGL planar cell polarity 1): (TS25, RNA in situ) PMID:16487141
- Msi2 (musashi RNA-binding protein 2): (TS28, immunohistochemistry) PMID:16400011
- Sdc1 (syndecan 1): (TS27, immunohistochemistry) PMID:19427408
- Ncam1 (neural cell adhesion molecule 1): (TS26, immunohistochemistry) PMID:9815282; (TS27, immunohistochemistry) PMID:9815282
- Mki67 (antigen identified by monoclonal antibody Ki 67): (TS28, immunohistochemistry) PMID:18805411
- Shh (sonic hedgehog signaling molecule): (TS28, RT-PCR) PMID:18561327; (TS28, RNA in situ) PMID:23123965
- Fabp5 (fatty acid binding protein 5, epidermal): (TS28, immunohistochemistry) PMID:18805411
- Bcl11b (B cell leukemia/lymphoma 11B): (TS24, immunohistochemistry) PMID:17631058; (TS26, immunohistochemistry) PMID:17631058
- a (nonagouti): (TS28, RNA in situ) PMID:18057101
- Notch1 (notch 1): (TS28, RNA in situ) PMID:1764995

Further genes annotated to more specific terms (100):
- Adamts17 (ADAM metallopeptidase with thrombospondin type 1 motif 17)
- Aldh1a3 (aldehyde dehydrogenase family 1, subfamily A3)
- Anxa8 (annexin A8)
- Bcl2l11 (BCL2 like 11)
- Bmp2 (bone morphogenetic protein 2)
- Bnc1 (basonuclin zinc finger protein 1)
- Capn2 (calpain 2)
- Cd34 (CD34 antigen)
- Cdh1 (cadherin 1)
- Cdh3 (cadherin 3)
- Cdsn (corneodesmosin)
- Crabp2 (cellular retinoic acid binding protein II)
- Cracd (capping protein inhibiting regulator of actin)
- Ctnnb1 (catenin beta 1)
- Cyp2b19 (cytochrome P450, family 2, subfamily b, polypeptide 19)
- Dipk2a (divergent protein kinase domain 2A)
- Egfr (epidermal growth factor receptor)
- Elf5 (E74-like factor 5)
- Epgn (epithelial mitogen)
- Ezh2 (enhancer of zeste 2 polycomb repressive complex 2 subunit)
- Fgf10 (fibroblast growth factor 10)
- Fgf13 (fibroblast growth factor 13)
- Fgf2 (fibroblast growth factor 2)
- Fgf7 (fibroblast growth factor 7)
- Foxn1 (forkhead box N1)
- Fras1 (Fraser extracellular matrix complex subunit 1)
- Frem1 (Fras1 related extracellular matrix protein 1)
- Frem2 (Fras1 related extracellular matrix protein 2)
- Frem3 (Fras1 related extracellular matrix protein 3)
- Fzd1 (frizzled class receptor 1)
- Fzd10 (frizzled class receptor 10)
- Fzd5 (frizzled class receptor 5)
- Fzd6 (frizzled class receptor 6)
- Gata3 (GATA binding protein 3)
- Gja5 (gap junction protein, alpha 5)
- Gjb2 (gap junction protein, beta 2)
- Gjb3 (gap junction protein, beta 3)
- Gjc1 (gap junction protein, gamma 1)
- Gsdma3 (gasdermin A3)
- Gtf2ird1 (general transcription factor II I repeat domain-containing 1)
- Hmgn1 (high mobility group nucleosomal binding domain 1)
- Hmgn2 (high mobility group nucleosomal binding domain 2)
- Hoxa4 (homeobox A4)
- Hoxb4 (homeobox B4)
- Hoxd11 (homeobox D11)
- Hoxd13 (homeobox D13)
- Hoxd9 (homeobox D9)
- Krt14 (keratin 14)
- Krt17 (keratin 17)
- Krt20 (keratin 20)
- Krt31 (keratin 31)
- Krt33b (keratin 33B)
- Krt6 (keratin 6)
- Krt71 (keratin 71)
- Krt75 (keratin 75)
- Krt8 (keratin 8)
- Lamc1 (laminin, gamma 1)
- Lamc2 (laminin, gamma 2)
- Lef1 (lymphoid enhancer binding factor 1)
- Lgr5 (leucine rich repeat containing G protein coupled receptor 5)
- Loricrin (loricrin cornified envelope precursor protein)
- Lypd3 (Ly6/Plaur domain containing 3)
- Mc1r (melanocortin 1 receptor)
- Megf9 (multiple EGF-like-domains 9)
- Mtf2 (metal response element binding transcription factor 2)
- Ngfr (nerve growth factor receptor (TNFR superfamily, member 16))
- Nhlh1 (nescient helix loop helix 1)
- Nkx3-1 (NK3 homeobox 1)
- Nsdhl (NAD(P) dependent steroid dehydrogenase-like)
- Nusap1 (nucleolar and spindle associated protein 1)
- Pax6 (paired box 6)
- Pias4 (protein inhibitor of activated STAT 4)
- Pof1b (premature ovarian failure 1B)
- Prdm1 (PR domain containing 1, with ZNF domain)
- Ptgs2 (prostaglandin-endoperoxide synthase 2)
- Rrp15 (ribosomal RNA processing 15 homolog)
- Scube3 (signal peptide, CUB domain, EGF-like 3)
- Sdcbp (syndecan binding protein)
- Smad2 (SMAD family member 2)
- Smad3 (SMAD family member 3)
- Snai2 (snail family zinc finger 2)
- Sox13 (SRY (sex determining region Y)-box 13)
- Sp6 (trans-acting transcription factor 6)
- Tcf7l1 (transcription factor 7 like 1 (T cell specific, HMG box))
- Tchh (trichohyalin)
- Trp63 (transformation related protein 63)
- Trps1 (transcriptional repressor GATA binding 1)
- Twist2 (twist basic helix-loop-helix transcription factor 2)
- Vip (vasoactive intestinal polypeptide)
- Wnk1 (WNK lysine deficient protein kinase 1)
- Wnt10a (WNT family member 10A)
- Wnt10b (WNT family member 10B)
- Wnt11 (WNT family member 11)
- Wnt3a (WNT family member 3A)
- Wnt4 (WNT family member 4)
- Wnt5a (WNT family member 5A)
- Zeb1 (zinc finger E-box binding homeobox 1)
- Zeb2 (zinc finger E-box binding homeobox 2)
- Zfp157 (zinc finger protein 157)
- Zswim6 (zinc finger SWIM-type containing 6)

Identifier: EMAPA:18770
Parent terms: part of hair follicle
Child terms with annotated genes: hair root sheath (115); hair follicle matrix region (7)
